# vesicle-mediated transport between endosomal compartments

Organism: Homo sapiens
Source: Harmonizome dataset GO Biological Process Annotations 2023
Set type: biological process
Association: gene-biological process associations from curated gene annotations
Measurement: association by literature curation

Genes (26):
EEA1, PTPN23, ANKRD27, HOOK2, BECN1, WASH3P, RILP, RAB5A, PIK3R4, PXK, STX8, LMTK2, SNX16, AKTIP, MYO1D, PIK3C3, WDR91, SNF8, KIF16B, HOOK1, WDR81, RAB7A, FHIP1B, HOOK3, ATG14,
EMP2

Link: http://amigo.geneontology.org/amigo/term/GO_0098927
